Organism: Mus musculus
Source: Gene Ontology annotations
Aspect: biological process
Evidence codes: IBA biological aspect of ancestor; IDA direct assay; IEA electronic annotation; IMP mutant phenotype; ISO sequence orthology; ISS sequence or structural similarity; TAS traceable author statement

Genes annotated directly (17):
- Fabp1 (fatty acid binding protein 1, liver): acts upstream of or within, IMP PMID:30910689
- Ins1 (insulin I): acts upstream of or within, TAS PMID:12297296
- Ins2 (insulin II): acts upstream of or within, TAS PMID:12297296
- Slc2a1 (solute carrier family 2 (facilitated glucose transporter), member 1): involved in, IDA PMID:18668520; IEA; ISO
- Slc2a10 (solute carrier family 2 (facilitated glucose transporter), member 10): acts upstream of or within, ISO PMID:11592815 | involved in, IBA
- Slc2a12 (solute carrier family 2 (facilitated glucose transporter), member 12): acts upstream of or within, IDA PMID:23041416 | involved in, IBA
- Slc2a2 (solute carrier family 2 (facilitated glucose transporter), member 2): involved in, IDA PMID:18668520; IEA; ISO
- Slc2a3 (solute carrier family 2 (facilitated glucose transporter), member 3): acts upstream of or within, IMP (occurs in placenta) PMID:17213475 | involved in, IDA PMID:18668520; IEA; ISO
- Slc2a4 (solute carrier family 2 (facilitated glucose transporter), member 4): acts upstream of or within, IDA PMID:12097321; IDA PMID:15857891; TAS PMID:7675081 | involved in, IEA; ISO
- Slc2a5 (solute carrier family 2 (facilitated glucose transporter), member 5): involved in, ISO
- Slc2a7 (solute carrier family 2 (facilitated glucose transporter), member 7): involved in, ISO
- Slc2a8 (solute carrier family 2, (facilitated glucose transporter), member 8): acts upstream of or within, IDA PMID:10821868 | involved in, IDA PMID:23396969; IBA
- Slc2a9 (solute carrier family 2 (facilitated glucose transporter), member 9): acts upstream of or within, IDA PMID:14657010 | involved in, IEA; ISO
- Slc45a1 (solute carrier family 45, member 1): involved in, IMP PMID:28434495; ISO; IEA
- Slc5a1 (solute carrier family 5 (sodium/glucose cotransporter), member 1): acts upstream of or within, IMP PMID:10997927; ISO | involved in, ISO
- Slc5a2 (solute carrier family 5 (sodium/glucose cotransporter), member 2): involved in, ISO; IEA
- Slc5a4b (solute carrier family 5 (neutral amino acid transporters, system A), member 4b): acts upstream of or within, IDA PMID:20392930; IDA PMID:21187287

Shown not to apply (2):
- Slc2a6 (solute carrier family 2 (facilitated glucose transporter), member 6): involved in, ISS
- Slc2a7 : involved in, ISS

Further genes annotated to more specific terms (21):
Acacb Cd2ap Ctns Dhrs7c Drd1 Enpp1 Hnf1a Pdzk1ip1 Rab4b Septin7 Sesn2 Sgcb Slc27a1 Slc27a4 Slc5a4a Slc60a2c Sort1 Trarg1 Tsc1 Tsc2 Zdhhc7

GO term: D-glucose transmembrane transport
The process in which D-glucose is transported across a membrane.
Identifier: GO:1904659
Synonyms: glucose transmembrane transport
Parent terms: is a hexose transmembrane transport
Child terms with annotated genes: renal D-glucose absorption (6); D-glucose import across plasma membrane (31)
